Organism: Homo sapiens
Source: ChEA3 tissue library, lymphatic
Content: genes co-expressed with the factor in samples of this tissue

Co-expressed genes (300):
C20orf96, SNAPC2, MRM3, CHMP1A, PMS2P7, PPOX, JOSD2, ATG13, DIABLO, NSUN5, HARS1, TPMTP1, BRD7P4, TMEM11, URAHP, SPRYD3, IDH3G, SIX3, GTF3C5, PMS2P1, PIK3CD, MCRS1, TRIM68, CDIP1, STAG3L1,
ABCD1, RAE1, CAPN1, GMNN, MKS1, SLC25A11, ZNF668, ZDHHC12, PCGF6, NT5C2, SLC26A6, AC002398.9, RPP25L, RPS6KA1, RP11-345J4.5, MIEF2, EMC6, CARD19, FAM217B, ACOT1, CDK2AP2, NABP2, SLC35A4, ARSA, FBXW9,
TMEM169, ZNF689, TRAF2, CCDC74BP1, TMEM126A, MRPL28, YIF1B, FANCF, TBL3, CYP4F22, TAPBPL, IKBKE, CKLF-CMTM1, TMEM222, PUF60, GS1-124K5.12, RP11-295K3.1, ERVFRD-3, MLX, SYS1-DBNDD2, RP11-104G3.7, GGT1, SAC3D1, ATP6V0D1, HPS1,
TYK2, HSD17B1, ZNF684, ST20, TRIAP1, ATXN7L2, B4GALT3, LYSMD4, TAGLN2P1, ACTBP1, CYB561D2, TMEM267, SLC25A35, AC006014.8, ATP8A2P2, B3GAT3, MAEA, PSMD8, MRPL45, SARS2, SNX11, CKLF, DCAF11, LRRC28, CISH,
AC007229.3, HRH4, MYBBP1A, RAB1C, TCEA1P4, DPP3, RPL5P4, SMPD4, KRT8P48, APEH, VN1R2, RP11-290L1.4, ARAF, PSMA1, KLHL25, ARFGAP2, ASPDH, G6PC2, RP11-39C10.1, AC005488.11, SLC16A3, PLPPR3, TYW1B, RP11-177C12.1, RP11-438L7.3,
NUDT5, WIZP1, SWI5, HNRNPA3P4, MACIR, KATNA1, SUPT5H, POC1B-GALNT4, SLC38A12, PPP2R5D, EDC3, GPR108, RP4-778K6.1, ANKRD34A, MTND5P24, EID2B, MGAT1, RP11-488C13.1, CFL1, NUDT16L2P, MSTO1, RPL7P32, MXRA5Y, XXBAC-BPG541D20.6, PSME2P2,
CDSN, MYD88, BAK1, RSPH4A, RAB8A, XXBAC-BCX360G3.2, XXBAC-BPG554J19.2, NUS1P1, ADAM8, PSKH1, SQOR, SEC14L2, WDR18, DDX49, GALE, GAS2, ATP6AP1, TEDC2, ATG4B, C19orf25, CASP9, DPM2, DHRS7B, XRCC3, MSS51,
RLIMP2, BBS1, NRM, CNN2P4, KXD1, MCTS2, TP53I3, PLEKHA3P1, NDUFS8, MTCO1P2, POP7, C19orf38, PDXP, STXBP2, RP11-64K7.1, PMS2P5, TOMM20P2, TMEM177, ELK1, MIIP, PSMC5, SF3B4, TRIM26, FOXF2, TALDO1,
POLDIP3, CARD17P, CXCR3, ATP5F1B, CTAGE15, IL32, PGPEP1L, ACOT8, COPS4, TMED9, AC068533.7, CCDC22, ITGAM, SNRPC, PAQR6, GCDH, BTF3L4P2, TTC31, ACTG1P20, VCF1, IFI35, RP11-326A19.5, GOT2P2, PEX16, PLEKHF1,
MPG, MCEMP1, NELFE, POLL, TBC1D13, PIP4K2C, RETREG3, PIGHP1, THEM5, PIGM, NCR3, CIAPIN1, DNAJC25, MED29, ACOT7, ISOC1, DHPS, COMMD4, THAP8, MRM1, RBM42, USP21, DRG2, DPH2, ACAA2,
CMC2, PLEKHN1, LIN37, NDUFAF3, CENPCP1, ADPRS, NCR2, RBCK1, RP11-529K1.3, WRAP53, WDR45, FES, UBL4A, NIFKP4, FBXO6, TUBG1, ACTG1P11, ACTG1P2, COMMD5, SFXN4, POC1A, SPCS2P4, TESMIN, LASP1, PKMYT1,
MYO1G, ACTBP14, GFUS, SUMO1P3, MTFR2, GOT2P3, KCNAB2, MRPS35, G6PD, AGBL3, NSDHL, PGAM1, POLR2G, SLC39A3, TMEM140, TMUB2, SNX17, SDR39U1, GAPDHP64, GYS1, SMIM1, SLC25A5P1, RP11-468E2.2, GLRX2, AC013264.1

Transcription factor: ZNF408 (zinc finger protein 408)
